Organism: Sus scrofa
Source: TISSUES (Jensen lab), experiments channel; confidence from 1 to 5 (part 3 of 3)
Aspect: BrendaTissueOBO

Genes annotated directly: confidence 1, Array, continued:
SCAF8, CPLANE1, LOC100515166, DENND4C, ITPK1, MADCAM1, ACSF2, TUBB4A, NUP153, ADGRL3, NAV3, TRIO, LAMA2-2, ANOS1-2, SMIM15, DSP, SEMA3D, OSCAR, KLHL24, NCBP3, AKAP9, BOC, ASPH, RPS6KA3, LHFPL1,
CTSA, PACSIN2, CPEB3, VPS4A, LIAS, K7GKB8_PIG, CHST2, DOP1A, LYZL6, LPGAT1, COL11A1, BTG1, STIL, FBXO32, SERTAD4, LGALS1, SLC25A28, STAT2, BTAF1, OAS2, F1RIK6_PIG, AKAP17B, M6PR, RC3H1, EP300,
ACACA, ADCY6, EVI2B, SLC25A37, SPINK4, MYRIP, SNRK, MAGT1, MTMR1, FRRS1, PRR14L, SNX9, KHDC4, EIF2B1, LOC100515643, LOC100513346, WDR55, PHLPP1, KDM5B, DEDD, PSME2, DESI2, DGKE, SRSF9, NRROS,
SRSF2, A0A5G2QG23_PIG, AHI1, PKN2, C1orf210, PDPN, SLC39A1, ZNF24, DNM3, MEOX2, RETREG1, RMDN1, PEMT, FGL2, GAP43, ADAMTS9, TEX264, ADARB1, LAMTOR4, ALDH6A1, POP7, CFI, PRMT2, LEMD3, LOC100624131,
B4GAT1, GYS1, MIR27A, ACO1, RPL14, NBEAL1, ANKRD60, CNNM3, TANC1, ZNF511, FAM114A1, PISD, IDH3A, NIFK, ZBTB10, GALNS, TRAM1, LOXL4, SLC12A6, RAN, GMPPA, PAPPA, PCBD1, PWWP3A, PTPRB,
PARG, TRIM44, INPP5J, MRPS22, FOXN4, TIMP1, NQO1, DCUN1D5, MTDH, DTNBP1, INHA, SPCS3, TOP2B, PGAP1, CHMP2A, UBXN2B, MROH1, ITGB4, A0A5G2R6Z1_PIG, ANAPC2, TMEM67, WDR70, MIR370, CAND1, PIP4K2A,
PDS5B, ILK, SLC7A9, UBE2N, DKC1, CSMD1, POM121C, ETS1, ECPAS, LTBR, ADAMTS6, MMS22L, PCCB, PSMD11, CWF19L2, UBE2K, PRSS23, PI15, SLC25A43, SMU1, SAP30L, TMEM47, SELL, SYNCRIP, JCAD,
ATP2C1, RGL2, RMND5A, GP2, PIP4K2B, LRBA, SH3BP2, LSM14A, TMEM263, RASSF2, SERINC1, IRAK4, MSMO1, MFSD11, CCRL2, TADA2B, FKBP15, KCNIP2, MRPS26, ARHGEF6, PMEPA1, PEDS1, SNX27, LOC100156766, GLT8D2,
TMUB1, MYO6, GALK2, POLR2G, ITGB5, EDEM3, ATP23, COL18A1, PAN2, DDX50, BLTP3A, SOCS3, AP1G1, PPIL3, ERICH3, RAI14, ERFE, COMT, TSPAN11, TBX4, COG4, UBD, OBSL1, KCNQ5, SLC61A1,
PNOC, DCTN1, CCL5, MLLT3, KDM5A, FXYD3, RPP40, DNASE1L1, ADGRF5, WDR59, SLC41A1, DEPDC5, USP3, SULF1, TPI1, UBXN4, CD22, NEDD4, SIKE1, KIF1B, MTSS2, RBM8A, KDM6A, SPPL3, ERC1,
SNX19, STARD3, TRA2A, NAA60, ACY1, NMT1, ELL, LOC100152940, ZNF565, ASB6, LIN7C, PPP1R15A, GPX7, RBL1, S1PR3, ssc-miR-455-3p, PKD1, I3LM43_PIG, PSMF1, PCSK5, ANKLE2, RASIP1, CFTR, LRR1, HGSNAT,
ACADVL, PAEP, NOL12, HPSE, GSPT1, PANK4, UHRF2, FBXW4, LIMS1, ZNF644, LDB2, TMEM87A, HDAC6, H2AZ1, PRKCE, MAN1A1, ABR, STOX2, PSPC1, MYLIP, MRPL3, SLC30A9, ssc-miR-30a-5p, EMC1, RFWD3,
UPF3B, ST3GAL2, SLC49A4, ITGA6, KLF3, TMEM116, IDE, CMAH, PTBP2, ARPC4, VPS29, SMAD2, NRSN2, DOCK9, GPRASP3, SNF8, LOC100152710, PFKP, HSPE1, ACVR2B, TMEM268, RCAN1, ETS2, CD4, RIC8B,
CNTN4, A0A287B6P1_PIG, APAF1, SHQ1, LOC100154128, LRATD2, PLEKHA6, MLF2, CADM1, ACADSB, BAIAP2L1, SARM1, NHERF1, UBXN1, FITM2, LAMTOR5, SIK3, EPB41L1, RGMA, SCART1, IRF2, OLFM1, PARP14, PTPRD, ANKRD27,
TNKS2, PRKAA1, TTLL5, HMGXB4, RYBP, LRTM2, CD53, PABPC1L, HSF2BP, LPAR4, RBM47, TDRD3, SFXN5, PRRX2, PINX1, CASC3, KANSL3, NCK1, BAZ2A, CCT3, NARS1, RBM5, CYB5B, SPATA18, AGPS,
CSTF1, EFCAB14, GTPBP1, PLEKHA1, PGAM5, NRXN2, CCDC82, UGT1A6, NTN1, CIART, RAB11FIP2, PLEKHM3, SCAPER, A0A5G2QQM5_PIG, PCSK6, SCLY, SLC45A3, MEA1, ARPC5L, ZFHX3, MYNN, RNF11, POC1B, TAF2, DYNLL2,
MARCHF5, LUC7L3, PITPNA, GNB5, CYP2F1, PLEKHG2, FOXP2, LOC100520042, GLCE, N4BP1, ZCCHC14, ARHGAP12, CORO1C, ARFGEF1, ARL15, SMARCAL1, CAPZA1, SEC62, GID8, MIR30D, LMO4-2, KAT6A, GLIPR1, ARHGEF17, RABIF,
TMX4, BECN1, PDZD8, ABRAXAS2, NME1, ERAL1, HM13, SMPDL3B, CMKLR2, LOC100519473, DNAJB9, FERMT2, RNF103, PXDC1, ZNF618, ELF1, AFF2, EZR, CD48, TEP1, BAG2, F1SDC8_PIG, ACKR3, RALBP1, CALCOCO1,
MCCC2, DOCK1, MNDA, VMA21, RARRES2, SLC3A2, LRRC27, PRRT3, ARMC9, COPS2, CEP192, ARMCX3, RAB22A, PHTF2, JADE2, HAMP, APOA1, F1RXG7_PIG, ZDHHC17, STOM, FGD4, PIGP, DNAJB2, ENPP2, DTNA,
CTTNBP2NL, MRPS18A, TUT7, PHRF1, KCNQ4, CCDC93, CARD10, TLR2, B4GALT3, KIF21B, GARRE1, CDK18, FUCA1, RPS6KB1, AKT3, ATXN1L, LMO3, VAC14, SH2B3, CRKL, RHOU, WIPF2, RUBCN, NUDT7, RPS2,
PRTFDC1, PARN, RING1, CD2AP, MBTPS2, RICTOR, ACE2, INPP5A, CSF3R, PRAP1, DNAJA2, PSMD10, COX7A1, SMARCAD1, BAZ1B, CYB561, SORBS1, PCDH17, DCAF1, RNF111, TMEM185A, GZMB, CARF, SYN2, FMO2,
PEPD, OLFML3, SKAP2, SEC24B, MYH1, RAB15, LOC100157785, SMC3, PPP1R12B, CHPT1, SUCLG1, NKG7, LPIN3, HEYL, BTRC, SF3B4, SCRG1, ZDHHC3, ATE1, ERP29, NOP53, CPSF6, ENTPD4, K7GSB8_PIG, FZD4,
MCMBP, EPC1, ZFPM2, CEP295, NHERF2, RNASEH2B, MAPKAPK5, HAS2, F1SCQ0_PIG, LRRTM3, EPB41, EEF1AKMT3, PTRH1, MDM4, RANBP10, ZKSCAN8, YWHAG, BCKDK, I3LKY7_PIG, POGZ, TMEM213, HAUS6, NHSL2, VBP1, WDR31,
RFX3, TMED4, SFXN4, NECAP2, ALG3, RNF150, ATP6AP2, TAF9B, ACSL4, TMEM45B, BAG3, EYA3, BCL2L11, AKT2, TBC1D8B, AP5S1, BRD3, GALNT7, PAQR9, TNRC18, VPS39, PIGT, ARFGEF2, CEP95, MORC2,
MORN4, ZMYM4, ACTR8, COX7A2L, EDRF1, IARS1, IKZF5, LOC100153340, ELP3, CSNK1G1, DAB2IP, TTC14, GALR3, TBC1D23, RCBTB1, SLC25A1, EDNRB, PLEKHB2, CCNK, ADAR, TTC13, HEXD, STX16-NPEPL1, STAM2, C4A,
PLEK2, HCFC2, MDM2, HS1BP3, SOX17, BASP1, LOC100518170, FNBP1, FOXJ3, ELL2, ADORA2A, ACSL1, BCAP31, ISG12(A), TCF25, SLC38A6, UCHL3, CLDN11, UFSP2, TRMT10A, STK24, VPS53, I3LAX9_PIG, IRAK3, TMC7,
NPR1, DROSHA, BCR, BROX, CSF1, RCC2, SMARCC1, SEC24C, SEC23B, MLLT10, ZMYND10, TMTC1, SYNPO2L, TMEM154, CNTF, GDF10, SCAMP2, SRPRB, GDI2, RAP1GAP2, LPIN1, EP400, VDAC2, TLR5, HPS1,
AGO1, FCER1G, PELI2, MFNG, HP, F1RNZ2_PIG, TMEM39A, MARF1, FAM120B, ATG2B, AP5Z1, LOC100524144, PCYT1A, OR6V1, HP1BP3, DPM1, TSC1, FNDC3A, RNF146, DCTD, BCLAF3, NT5C2, KDELR1, BNIP2, GPX8,
PHETA2, SPAG1, USP2, PAPSS2, LOC106506400, WDR7, ANPEP, WDR19, IFT172, DGKQ, USP38, NME4, GGCX, DDAH1, EXOSC10, HYCC1, MICAL2, F1RW79_PIG, LOC100522263, PATZ1, PIEZO2, LGI1, FAM8A1, SLC33A2, SF3A3,
KIF7, TBX15, IQSEC1, ULK1, USP37, FIBIN, WDFY3, PLEKHA5, LOC100624329, PITPNM3, GM2A, MXD1, APPBP2, DMPK, EXOC6B, SLC22A23, SNW1, LOC100513517, RGS1, PLCG1, NOX4, ANKRD16, LHPP, SNX3, NOL4L,
HDGF, WSB2, DNAH12, SUPT5H, TWF2, TUSC3, CPNE1, ABHD13, KDM1A, RAPGEF2, MMP14, ADGRL4, ATP6V0D1, PTGER3, DNAJC10, LOC100737988, INPP5B, CXADR, MOK, TRIM27, SIDT2, TAL1, EIF3E, MPZL3, PHIP,
TAF1, EIF4A2, INTS9, NRDC, RAB23, PPP4R4, CLCA2, CABIN1, IL17B, STAU2, DHRS7, HIGD2A, SLC29A3, SNRNP40, ANKRD12, C2CD5, SUZ12, FOXJ1, EEIG2, DHDDS, CLIP3, SLC25A3, SLCO2A1, AGL, VCPIP1,
ARPC5, F1RJS7_PIG, SOS1, ALDH3A2, NOP10, SAP18, MEX3C, DRG1, EPHX2, RC3H2, SDF4, WDR20, SUDS3, CHST11, NR3C1, UBALD1, MSRB3, NR1H2, DPP9, HUS1, ANKIB1, RGPD4, ATIC, RNF19A, SH3PXD2B,
TJP1, FGD6, LRRC41, SETD3, TMEM135, EFHD1, KCNJ15, SORCS2, LOC106504189, SEMA3B, SEPTIN7, FFAR4, MRPL47, U2SURP, KLF7, NEGR1, OGFOD1, MIR181B-2, TNRC6B, DYNC1LI2, DENND6A, CLDN10, XK, GOLGA3, NUP85,
SNRPD2, TIMM50, YPEL5, STAG2, AAR2, KMO, WWOX, TPP2, CENATAC, TLR4, INSIG1, EIF3A, ANP32A, UBL5, FAM81A, VAMP4, DDX54, HDAC4, RNF125, BACH1, SLIT2, SGPL1, MAK16, SUN2, TMEM184A,
IKZF3, PWWP3B, RAC2, IKZF4, NCS1, ZC3H7A, MARVELD3, LOC100512195, SUOX, TTL, PLOD1, FURIN, COX5B, KAT7, DGKH, UBE3B, PDCD1LG2, ENO4, CORO6, SKP2, ABCC1, BCL9L, GSR, KCTD12, PKP4,
IVNS1ABP, NCKAP1, EFR3B, SCFD2, C18orf25, CLSTN1, SYTL2, MCFD2, FBXO33, KANSL2, POLD3, ZDHHC6, SH3BGRL2, LOC100154959, ADCYAP1R1, JMJD8, ADAM19, MTUS1, ZBTB44, SLC37A4, SSH1, RCOR3, FXYD7, NAGA, C9,
CNOT4, RAB27B, SORD, PAN3, C1QTNF1, C1orf74, SHISA9, A0A5G2RBJ3_PIG, AP3S2, POT1, SKA2, F1S7L1_PIG, PLA2G7, TNS3, KCNJ2, LGALS2, AGA, MINK1, GALM, RPP38, ESS2, AIFM2, CLEC3A, UBE2Q1, MTARC2,
SBNO2, CADM2, SLC30A4, PERM1, ZMYND8, RCN2, PHETA1, TOMM34, ZFP64, NR1D2, IRF3, CSPG4, SH3KBP1, ANKRD28, NAPG, RB1, AUH, SCIN, ZMYND11, SPAST, ABCB9, EPHB2, H2AC20, RAB3GAP1, VWA5B2,
FBRSL1, STT3B, STK38, VAMP7, FBXL5, LOC110259080, PIK3C2A, EIF3D, NDST2, WLS, C6orf89, SUFU, FGD3, MAPK6, ADGRA3, IFI30, PIK3C2B, GATA3, AHCYL1, KIF16B, LOC110259162, INPP4A, YWHAH, CTRC, TRERF1,
NR2C2, LOC100737265, ORMDL1, SERINC3, GBF1, CEBPD, LOC100154979, USP34, CPEB4, CLN6, INTS6, MCM3AP, ATP2B3, TRDN, KATNAL1, CPNE3, LRPAP1, PARD3B, CASK, SHTN1, MCL1, MIF4GD, CDK5RAP3, MAP2, TMEM33,
MSL2, PRDM1, GAS7, CBX5, SLC30A6, IGFBP2, BACH2, ZBTB7A, NPTN, RPS23, RNF115, TMEM175, NRBP1, TYROBP, C12orf4, MYO5A, EIF1AD, WDTC1, RNFT2, XPOT, GYG1, COQ9, PTGES, PLCD1, CSRNP3,
CLIP1, MIF, RBBP6, HDDC3, AGTR1, BBLN, PARP1, ELMO2, SAP130, RNF38, IFT88, ANTKMT, COL8A2, NFATC2, HACE1, ITPA, EXTL3, NES, SVEP1, CHD6, AP2B1, FKBP14, DCHS1, SLC35G1, XPO6,
WSCD1, FARP1, WDR43, MYO10, ATP10D, NEMP2, GAPVD1, SEMA6D, CUL1, FAM102A, IBTK, NPEPPS, SCAMP3, SORCS1, GNAI3, CACNG8, DOK1, MET, GC, TNFRSF18, TSN, AASDH, TASOR, HDAC9, MRPL39,
IQCE, PRKCI, MAP2K4, PRUNE1, RNASE1, DOC2A, EHHADH, MIR214, DENND4A, RBMS2, SIPA1L1, KLHL9, MIR874, RSRC2, DBP, CPSF3, RNF144A, ZRANB2, PLA2R1, PAK1, ERGIC2, HTRA3, LOC100623255, TMEM184B, TMEM63B,
SLC30A3, TTC39A, ITPRIP, RAB3D, GHR, ABCB10, LOC100512210, F5, IL17D, ZDHHC9, MIR133B, C1QTNF2, GEMIN5, ATP6V1A, SH3GLB1, PABPN1L, FOXN2, PARK7, GUCD1, SHISA2, TMEM254, PRKAB2, WHR1, CBFA2T2, ECHDC2,
SMAP2, CIZ1, KLF8, RARG, VSTM4, ALDH2, PLPP4, SLC5A8, PRRT1, SLC39A7, PIP4P1, SLC2A8, CIDEC, LOC100626318, ZNF436, PCDH9, FGFR1, RPS8, PPWD1, FAR1, KCNA3, AQP5, ERMAP, ABHD12, C14H12orf43,
CNNM2, CIB1, NCOA4, AVEN, AOC1, FOXQ1, ZNF207, AGO2, HSF4, PRPF40A, QSOX1, ZEB2, CNRIP1, GALNT2, ARHGAP31, UBLCP1, PSMB1, ACSS1, SOCS5, RPRD1B, CMTM6, SCYL2, PRCC, CDH11, SEC23IP,
LOC100158167, HEATR5A, PES1, SLC35B4, HERC4, SLC41A3, CYP2B6B, NCK2, PABPC4, SLMAP, ALOX5AP, NAA15, ARFIP1, RAB2A, NTAQ1, OPHN1, ABCC9, LRCH4, SAV1, DPYD, SC5D, CUL7, MIR192, ZNF516, TMEM144,
SERPINE1, PFN1, EIF4E, EIF3I, SMARCD1, SLC1A5, CPPED1, ERI3, CTSZ, SESTD1, F1RXJ8_PIG, PCM1, LPP, ORMDL2, CYP4B1, PRDX3, SPNS2, SLA2, ZFYVE1, KRT18, LOXL3, PTPRA, ITSN2, DENND1B, KIF2A,
CCDC39, BUB3, ARMH3, F1S0K0_PIG, PUM3, ATOSA, ROMO1, GPR15LG, EIF2AK3, ATP6V0A4, LOXL1, GPCPD1, RALGDS, LRP10, ANAPC5, ATP1B1, BUD13, DES, PIP4P2, SHISA5, NID2, AAGAB, P2RX5, SYPL1, SQLE,
EDC4, PARL, GYPC, LHB-2, DTWD1, SGK1, TCAF1, BMPR1A, WDR87, ARRB2, LOC100153366, MED15, HCN3, FEN1, PTPRG, NR4A3, GART, CARMIL1, GMDS, ZFAND2B, USP40, TGM2, ITGB2, AMIGO1, AMOT,
MIEF1, PLK4, ZYX, SNRPG, MIR320, CDK7, CNDP2, TTC3, WAC, DPP4, CLPTM1, FAM120C, MAML3, ECHDC1, EXOC7, ORC4, RAB30, CYB5A, EXPH5, KPNA3, CSGALNACT2, RELT, SMAD9, ASPDH, LRIG3,
ASH1L, XYLT1, GP1BB, AKIRIN1, PRUNE2, ACKR2, CRHR1, SLC38A5, FXYD6, SPG11, PLAGL1, DYNLT1, ZNRF2, TMED8, MGAT5, ANGPTL7, IGFBP6, FBXO11, CCDC88C, CCPG1, PDCD11, LMF2, SSBP1, NPR2, MIR210,
KCNE5, TG, LAS1L, SNX1, SLC50A1, ZFC3H1, GNA12, MADD, IGFBP4, RER1, MAP1B, CDAN1, CDC5L, LOC102159861, MTA3, ACAT2, MAPK10, PPP2CB, SIX1, DIMT1, TLE2, ZNF398, ALMS1, CYP4V2, MON2,
STK3, THSD4, CHD4, PEX1, GNB2, CAPN7, SELENON, CEP43, ZNF280C, TBC1D13, IL17RD, SKIC8, SNX30, ZC3H15, RPL7, CCT7, PAF1, SNX17, ACAA2, ZNF862, NFS1, SOX13, AZI2, MVP, DYRK1B,
USP45, CDC25B, TOM1L1, IFT52, DCX, SLC7A8, GHSR, DDHD2, ALDH1L2, RALY, PRKG1, UBALD2, ACTR1B, NHSL1, ALDH18A1, LRCH1, CHST15, LZTS1, TPRA1, KREMEN1, PTPRE, SMG7, CYTH4, SLC41A2, TTC33,
ARHGAP21, CERS6, DPY19L3, HMOX1, NEDD4L, ARNT, CLMP, COG8, OTUD4, LOC100155759, GSTM3, ADRA2A, CERS2, GTF3C5, LAMB2, SACM1L, CCNG1, FGFR1OP2, SPI1, MAPK14, NPAS2, TRIM9, SCAF4, NDUFB8, RMI2,
HCFC1R1, ROCK1, THOC2, SZT2, SNTB1, MTMR7, WT1, BPNT2, MTF1, ACIN1, CAPZA2, TARBP1, SDC1, SHANK1, ATP6V1G2, PRRG1, GOLGA4, SP2, TXN, SCARB1, SLC25A27, ALDOC, FPGS, LOC100517900, SLC4A3,
LDAH, MRAS, KCNJ8, VPS35, HIRA, NME7, MAP3K2, SH3BGRL, DUSP12, EIF4E3, PEAK1, VPS13B, ROCK2, MCU, NKRF, CNPPD1, ASAP1, LUZP1, CDK9, PCSK1N, ITGAV, BMP1, PUS10, KDM4A, IRS1,
HHIP, SRGN, POLR2B, PANK1, TMEM131L, AP1B1, TFRC, SLC26A3, MESP2, PER1, RAD21, SLC4A7, ARMC1, CLCN3, ZNF148, SEPTIN2, SARS1, DHX37, NDEL1, EEFSEC, POLR3A, FBXL3, SERPINB9, DOCK8, TGFB3,
RABEP1, RAPGEF1, UCHL5, TAOK2, UST, RBMS1, XPO1, NSUN2, MIR326, TMOD3, RET, LOC100155572, MIR1343, TOR3A, RBCK1, CMKLR1, N4BP2, KIAA1671, LRRC47, TESK1, GPBP1, KIF5B, BLTP1, HOOK3, TTC7B,
PIGB, TMEM120B, ANKRD50, RASL11B, HOXA2, DUSP5, NAA25, PLS1, CHSY1, CDCA7L, XRCC5, LOC100157018, PSAT1, ABHD14A, CIITA, NPRL3, ARHGEF2, IFRD1, ATP8B1, BBS4, NAA50, ZBP1, POGK, DDX10, TRPM7,
PRMT5, MALT1, TAB3, MRPL53, ALKBH5, SLC38A12, ATP8A1, MIR505, MYBL2, CD248, KCNMB1, SULF2, LOC100515534, MEGF6, TGFBR3, ANXA7, SMARCC2, VWF, PUF60, KLHDC7B, GPR173, CREB1, MFSD6, CCDC43, SCMH1,
FLRT2, SELENOM, CCDC50, AKAP12, MRPL18, LIMCH1, SLA-DQB1, PROM1, DLK2, AQP3, PLAC9, LMBRD2, PDSS2, IL17RA, CDS2, SMARCB1, RANBP9, AKAP10, PPP1R9A, NR4A1, NPL, OR4K2, ATP5MF, TWF1, GRK3,
EDF1, FMR1, ARRB1, OSTM1, NPEPL1, STX5, PPP6R1, VPS13D, RUNX3, SLC39A8, METTL16, ATP2A3, CMAS, MTHFD1, TRIM66, AURKA, MATN3, NIPAL1, FZD5, CSF2RB, PLEKHA3, CCDC149, FAM135A, ARPC1A, COPS4,
RSF1, RPS7, CGNL1, NPC2, I3L7K4_PIG, SPPL2A, CDK14, CRYBB3, NUDCD1, NFKBIL1, KCNN4, EPB41L4B, RBM10, NCAM1, SNX18, MIR1224, VIRMA, ING4, ST8SIA1, SNRNP200, NIBAN2, ADSL, PTAR1, RPL35, NUP214,
PHYHIPL, TMEM165, CMBL, NLRC5, RTL1, OPTN, FIGN, NCAPG2, CHST10, PTPN3, CUTA, IFNA1, ITSN1, FAXDC2, TRA2B, C8orf37, SERPINB5, ZNF362, PBXIP1, RAB3GAP2, MATN4, LRIG2, LANCL2, USPL1, RPS27,
DCUN1D3, AHNAK, HSD17B12, A0A5G2R0J5_PIG, ZCCHC7, GRIFIN, CTDNEP1, MOXD1, MX1, TRMT10B, NONO, PXDN, ZSCAN26, PLEKHA8, EN2, NCOA5, SLC25A17, EAF2, BYSL, GCLC, CCL19, LYVE1, ACSL3, KLF4, HEBP1,
WDR75, SLC10A3, CYP2J34, PLCE1, SLC22A3, COL9A2, MINPP1, TFF3, OCRL, DERL1, VPS36, DCAKD, FMNL2, GBA2, FAXC, SCFD1, EYA1, IFIT5, NUP155, ZC3H13, ARHGAP42, GFRA1, HHAT, THAP11, CAMK1D,
NASP, HNRNPDL, LOC110258642, CELSR1, THRB, PJA2, GPR107, MED23, CUL3, HHEX, PIAS3, NTRK3, CELF2, ASCC1, COX4I1, RTCB, AKT1S1, NUMA1, MED9, TP53BP1, TRAF3IP2, INPP5K, CLPB, SAMD4B, SEMA4D,
GOSR2, GNPTG, TMEFF2, XRN1, GFUS, DCTPP1, COA4, MMP13, SECISBP2L, ATP1B3, BRPF1, LARP4B, SCN8A, SNX33, ADCY2, SEPTIN11, JUP, FAIM2, MRPL49, CYBB, TMEM37, FCHSD2, AK4, LOC100622590, ANXA4,
ESRRG, CASD1, FAM13A, HELZ, TRAF5, LIG3, R3HDM1, ATXN3, UBE2Z, DNMBP, GXYLT2, ACVR1B, BLOC1S2, CENPI, MIR342, UBR1, EXT1, LOC110255374, ABCB8, MATN2, HOMER2, LOC100521140, BSDC1, LOC100513868, ABI1,
BDP1, PDP1, POPDC3, NFXL1, RIC1, CD86, A0A5G2QDW9_PIG, MTHFSD, AGPAT3, FRAS1, RASAL2, RBSN, CCT4, A0A5G2QBT0_PIG, SQOR, ZBTB47, ARF5, PDPK1, RASSF8, PCCA, ROR1, UGDH, KDM2A, PCF11, KANK1,
KIAA2012, GLYCTK, ISG15, ADGRB3, LAMTOR3, CLDN5, PPP2R1B, MCAT, NXF1, SRSF11, PAXBP1, FUT8, SMOC1, PCDH19, STRN, TERF2, COBLL1, CLDN1, S100A6, ERGIC1, FAT3, WASHC4, GLI2, JAG1, H2AW,
TSLIG3A, CAVIN3, PREX1, DCAF17, MAPKBP1, SLC35B3, PRKCA, CPLX1, LIPE, SVIL, CLEC2D, MIR383, HNRNPA2B1, MICU1, ANKRD13C, GTF2E2, DGUOK, CWF19L1, RUSC2, MIR224, TDG, SPATS2, TINF2, C8orf82, FBXO9,
UBE2W, GIT1, ITGA10, DERL3, TGFBR1, THBD, NFKB1, MAP3K7, PYGL, MAPKAPK3, DNALI1, CHGA, MOV10, DESI1, APH1A, TIA1

Genes annotated directly: confidence 2, Array (814):
TAB2, C3, TBCD, CSDE1, RPS18, CDH13, FNDC3B, BPIFB4, LOC100739719, EIF3L, HSP90AB1, HNRNPUL1, PDGFRL, ACTR2, ZBTB17, RPL8, RBMX, CTNNB1, UBE2L3, ssc-miR-202-5p, GSC2, TM9SF4, FKBP10, SERTAD2, H1-3,
DAAM2, SYNJ2BP, KMT2E, GALNT10, DEGS1, MEAF6, FMO1, C1QTNF6, CXCL12, ARL6IP6, XBP1, NTRK2, GREM1, DCAF7, DISP1, TET1, WFDC2, FOXN3, YEATS2, TMSB4X, ANG, LTBP1, ZFP36L1, LOC100624648, CCNI,
A0A286ZUD7_PIG, RAD23B, LY6G5B, ARHGAP5, OGA, POSTN, GABBR1, DCP1A, MLEC, RNF4, PPA1, VCP, SRF, CHMP4A, NUDT3, CD302, CBX3, ALG11, ASPN, EPHX1, SMARCA2, MIA, CFH, ABI3BP, FOXO1,
LOC100519675, BRAF, CES3, ssc-miR-499-5p, VCAN, MICU2, RHOJ, HSPB6, RRAGA, CCNT2, A0A287B6B5_PIG, PDIA4, EIF5, KDELR3, STX17, PPARG, PLIN1, LAMC1, CLU, LGALS8, CMPK1, GET4, CLDN4, ARHGAP35, PTBP3,
GAB1, THRAP3, NIBAN1, DUSP1, SCD5, HBB, NF1, COL9A1, FNDC1, A0A5G2QKX6_PIG, ssc-miR-181d-5p, KIDINS220, FOXK2, APOD, DKK2, BIRC6, BMP5, ETV6, SRPRA, A0A5G2QSM7_PIG, ABHD2, IQGAP1, C1QA, ITM2C, SRRM2,
EXOSC7, ATXN1, NOX1, PGK1, SLAIN2, CNOT1, FYN, EMP3, EIF4G3, SUMO2, PAK2, BCL7C, SEL1L, CETN2, CREG1, PNRC2, SPCS2, PTPRS, NAV1, OBP2B, FUBP1, FAP, GFPT1, ATP5IF1, MAN1A2,
TRIP12, USP22, RAB10, UBE4A, AKR1A1, MED28, LOX, F1STV2_PIG, RPS24, GABRP, ACTN4, PTP4A1, EIF3K, KANK4, PLP2, SMARCA5, TENT5A, UQCRC2, ABHD16A, UBE2H, PIK3R1, ATF7, ITGBL1, SLA-DMA, NR1D1,
MAOA, DCN, SLCO1A2, COPG1, PPP1CB, USP9X, PCBP2, KLF5, GNG2, FBLN5, RPL5, PBX2, FEM1B, CSTF2T, LIX1L, PNRC1, COPZ2, SON, CHP1, FRS2, TET2, LTA4H, PRRX1, ARCN1, CPED1,
AGER, STT3A, UTRN, PLS3, PDGFRA, PRKAR2A, EIF2A, SLA-DRB1, COL11A2, UBAP2L, A0A287BDP1_PIG, HDAC1, ELN, REEP3, EIF4H, PLCB4, MEF2D, POLR2F, ENPP1, HSP90B1, FTL, PPT1, IDH2, ABLIM1, PI3,
PIGR, GPM6B, I3LBH4_PIG, DLG5, TMSB10, ASIC1, ACAN, LENG8, SLC25A5, SERPINF1, EIF3H, LTBP2, LRP6, EXOC1, PHF11, TSC22D3, WBP1L, MACF1, ATXN2, SEC24D, EPRS1, PKM, TAOK1, GOLGA7, RPS5,
LOC100737768, PSENEN, HMBOX1, ARVCF, DDR1, GNAI2, COL5A2, MAL2, AIMP1, PCBP1, FBXL20, RAB5A, CYTL1, SNU13, GLG1, GPAT4, PGRMC2, TMEM45A, PPT2, GPER1, LGMN, MUC4, HIPK1, ACLY, CALM1,
SFRP1, YWHAQ, CAP1, RGS4, LOC100624650, FBLN7, GOLM1, SELENOF, SMAD4, ACTR1A, DDOST, TFG, HNRNPF, FCGBP, POPDC1, WIPF1, HACD2, CTSH, IGF1R, RBM39, TNC, PLD3, RPS4X, SGCD, TEAD1,
NDUFV3, AGPAT1, BPIFB2, NUFIP2, MPPED2, MORF4L1, SLC4A4, ABCG2A, MGA, RAB7A, PKIG, LOC100517166, TMED10, PHF20L1, SCD, TRPC4AP, KARS1, TACC1, DUOX2, RGS5, PPP1R2, ASCC2, CAPN2, OLA1, PSAP,
SERPINH1, CHAD, PDIA6, PSMB6, ACTG1, RPS9, LOC102165761, ATF4, LOC102164863, NRAS, TBL1XR1, VCL, GLT8D1, CDIPT, CTSB, CCDC25, CDC45, BRD2, NCOA6, ATF7IP, CCN1, ZBTB20, ATG4A, MYO1D, PIAS1,
SERPINE2, CRIM1, AIDA, TP53INP1, PTPN14, DNAJC3, LPCAT3, CALU, ATP6V0E1, HIF1A, DAZAP2, SDCBP, TRIOBP, PARVA, RHBDD2, ZAR1, IGF1, FYCO1, GANAB, ARHGEF9, UBR4, SLA-6, TPST1, B4GALT1, LOC100621389-5,
AMOTL1, PLOD2, CCDC80, IGFBP7, PRRC2C, BMPR2, CD9, BZW1, LOC100524855, IL6ST, TENM1, DYNLL1, NICN1, CRISP3, LDHB, COL3A1, NISCH, RPS6, RNF10, GRIA3, APEX1, JOSD1, SERP1, AP3M1, LOC100127131,
SLK, HACD3, ELOVL5, MMP7, SIAE, KLF12, SLC38A2, ssc-miR-150, CAPZB, APBB2, MGP, BBX, NFIB, MTCL2, HECTD2, UBB, MPZL1, ERP44, GBA1, ACTN1, RECK, HUWE1, STIM1, PRIMA1, CLDND1,
ADNP, ADAMTSL3, ATP5MC1, PSME3, ALG10, SDC4, BACE2, CNN3, DPT, TUBB, TPM1, CPE, KRT8, NACA, GGN, LCLAT1, PICALM, PSMB4, CCND2, RPSA, RFX7, PCMTD1, TENT5C, PIK3C3, TUT4,
FAM13C, NRP1, SORBS2, TMEM9B, ATP5F1B, CNMD, HLA-DRA, ARF1, COPA, SLA-2, RPL4, GTF2A2, STAT3, SOD1, YBX3, LOC100515554, PHYH, TCF7L2, EBF3, NUCKS1, PDIA3, CTDSPL, LOC110257935, CNGB1, SEMA3C,
RPL34, MFAP5, GLUL, MFAP2, SETBP1, EBF1, ARPC2, SLC6A8, HSD17B8, GSK3B, FRYL, CACUL1, NCOA1, SLC31A1, COL12A1, MYOF, COL14A1, TPCN1, SURF4, CDK4, FOLR2, DPYSL2, NFE2L2, RPL6, COL8A1,
ADD3, TPD52, CAV1, SEC31A, RPS12, BSG, DAB2, EXOC2, VKORC1, ATP11B, THBS1, FCGRT, GPC6, MED13, MAGED1, IGBP1, NFE2L1, TTBK1, SLC29A1, MKLN1, MYL12A, MDH2, TUBA4A, ID2, YWHAZ,
UBA3, TAGLN2, PTPN13, ZNF521, TXNIP, GRN, HNRNPL, PPP3CA, LOC100154071, TRAM2, LCN2, MBNL2, CCSER2, DYRK1A, PCK1, CD47, ZMAT2, YIPF3, DDX17, LGALSL, PPP1R12A, LRRC28, C1QB, ANXA5, MID1,
LGALS9, PRDX1, IDS, GOLPH3L, PNISR, PTMA, COX6A1, NSD3, INO80D, ATP1A1, ACTR10, SLC44A4, USP24, PLPP1, SCARB2, UBA1, MIR574, ITM2B, TP23, HNRNPA1, LOC100514909, RPN1, H3-3A, SYNE4, MATN1,
PRRC2A, FLOT1, JAZF1, TMEM59, CFLAR, ACTA2, PRCP, GOLIM4, THRA, S100A11, S100A12, RTN3, EIF5A, ANKRD17, VEZF1, PRPF8, PCOLCE, RDX, SESN3, AEBP1, MEF2A, ANKRD9, BCLAF1, CDC42, LARP1,
ABCB7, LIMA1, CPXM2, ARSA, ECRG4, ANXA11, BPIFB5, CREB3L2, G3BP1, SNAI2, MMADHC, BHLHE40, SF3B3, LPAR1, TCF4, SRPX, GPI, MMP16, WSB1, DDR2, FAM180A, NBR1, FHIP2A, FBLN1, FHL1,
TRAK1, LOC100158121-2, POU2F1, GABARAP, ARID2, F11R, PPP1CC, ARRDC4, MED13L, DHRS3, EMP2, PDE4D, TSPAN3, GOSR1, TM9SF3, OTUD5, ODF2, THBS2, BICC1, BPIFB1, RPL36AL, GJA1, MYH11, TNFRSF1B, ESD,
CNIH4, ZNF652, LOC100737113, DAD1, WASHC5, ND4L, ZFP36L2, LOC100513889, CAPN6, CLINT1, WDR82, KIFBP, FRMD6, IFNGR1, THY1, EPAS1, PXK, HSPA5, VSIG4, ICA1L, TSPYL1, FBXO21, SOX9, KRTCAP2, CHRDL1,
PSME1, PPP2R1A, JMJD1C, B2M, EIF4A1, MYADM, PPIE, CPXM1, UBAP2, ERCC3, TMED2, GOT2, LAPTM4A, OXA1L, HMGN4, TAGLN, APLP2, POLDIP3, CD109, SRI, CTSC, HIP1, SAT1, MSN, LOC100524999,
FAM3B, DCTN4, MAB21L3, CSTB, EEF1B2, GNA13, SFRP2, CYP2A19, CD55, MAPK1, PLTP, ATF6B, SF3B1, SPARCL1, PDCD6IP, RPL19, MCOLN2, ADGRE5, EIF6, P4HA1, MDH1, BAG6, PPIA, PLPP3, SLC44A1,
FRY, RACK1, CRISPLD2, CRISPLD1, SLC40A1, TXNDC5, MRPL17, GLB1L, DDIT3, SCARA3, EWSR1, ANTXR2, USP7, RRBP1, FAM171A1, CST3, TLR3, PBX1, EXOC4, CHI3L1, PTGIS, RPL12, MAPK1IP1L, PPIB, CYBRD1,
FOXO3, OGN, MBNL1, GLTP, KIRREL1, MAPRE2, DBNDD2, SF3A1, CREB5, TXNDC15, SLA-11, RYK, PPP3CB, RB1CC1, CDKL5, RFLNA, NELFCD, RALGAPB, ATAT1, EIF4G1, DDX6, PRDM2, ST3GAL3, QKI, EIF4EBP2,
CD164, BAZ2B, ARFGAP3, PI16, TSC22D1, SORT1, MLXIP, SLA-DQA, PHEX, PFN2, HNRNPK, VAPB, NID1, DYNLRB1, MSL3, KMT2A, RPRD2, MAX, ATP5MC2, ITPR2, VPS28, CSNK2A1, SELENOP, WWP2, HSPA8,
AKAP13, TIMP3, ADIPOR2, GPX2, UBN2, R3HDM2, BNIP3L, ANTXR1, ADGRA2, FLNB, COL5A1, PABPC1, PDHA1, NOTCH2

Genes annotated directly: confidence 3, Array (57):
ATP6, ND3, YWHAB, EEF1A1, ANXA2, OLFM4, FKBP1A, COL2A1, ND5, FN1, SDHB, FMOD, HTRA1, BGN, IGF2, NFAT5, ND4, RPS3, CLCA1, CFL1, COX1, APP, TIMP2, TGFBR2, COX3,
ND2, DDX39B, IGFBP5, COL6A1, SPARC, VIM, COL1A2, SSR2, MUC13, ssc-miR-10a-5p, GNAS, LUM, CYTB, BPIFA1, JAK1, JCHAIN, COX2, MIR328, COL6A2, FGFR2, ATP8, PRELP, TSPAN1, ND1, TMBIM6,
LAMP2, ACTB, CCN2, GAPDH, FBN1, MMP2, COL6A3

Term: trachea
1: The cartilaginous and membranous tube descending from the larynx and branching into the right and left main bronchi. It is kept patent by a series of about twenty transverse horseshoe-shaped cartilages. Called also windpipe. 2: One of a system of minute tubes ramifying throughout the body of a terrestrial arthropod and delivering air to the tissues. Called also tracheal tubule.
Identifier: BTO:0001388
Parent terms: is a respiratory system
